Organism: Caenorhabditis elegans
Source: WormEnrichr library GO Biological Process GeneRIF Predicted zscore
Set type: genes predicted for the term from their co-expression with genes already linked to it

Genes (200):
gon-2, F21D12.3, pde-4, avr-14, rbc-2, nhl-2, acly-1, nep-26, hum-1, ser-3, ckr-2, saeg-1, seb-3, pll-1, tax-6, par-1, dgk-5, F48A9.1, F28C1.3, T04C9.1, pmr-1, tom-1, T28D6.5, nca-2, dop-2,
frm-1, klp-4, unc-26, F09G2.1, vps-13A, ncx-4, pde-1, hipr-1, cest-26, gar-1, cnnm-3, snt-4, pghm-1, pde-6, mgl-3, aakg-1, clip-1, nrsn-1, lin-18, nep-11, M01F1.4, pifk-1A, camt-1, snt-5, jnk-1,
mca-3, F19C6.3, pod-2, frm-8, dmsr-8, hsp-110, gbb-2, rbf-1, Y39A1A.22, glt-4, F32B5.7, hxk-2, egl-10, ttc-7, rab-3, trp-2, pde-3, madf-9, dgk-4, unc-103, C26D10.6, ego-2, rabx-5, rme-8, gpcp-1,
mpz-1, pad-1, rle-1, clh-2, vps-54, egl-8, Y71G10AR.4, gem-1, dop-5, let-23, F54C9.7, cdka-1, cah-6, rbc-1, pitp-1, kcc-2, dkf-2, qui-1, pld-1, mfsd-6, daf-8, gcn-1, amt-3, prhg-1, nkb-1,
gcy-28, dyn-1, kin-1, daf-5, egl-2, kdin-1, tbc-8, unc-11, lgc-50, ipgm-1, dlk-1, F32B5.6, lst-6, Y54E2A.4, imph-1, Y54G2A.26, mek-2, cyld-1, pac-1, unc-16, ztf-17, rimb-1, nhr-88, jip-1, mef-2,
mgl-2, npr-10, eat-6, ida-1, C03H5.6, rgs-6, klf-1, DH11.5, sipa-1, ilcr-1, marc-6, frpr-5, osm-3, hda-4, aat-5, trpp-8, chc-1, shl-1, egl-4, kvs-3, marc-5, abts-3, tbc-14, grk-2, tbc-17,
T12A7.2, W05H12.1, cab-1, ccb-1, hecd-1, spl-3, scpl-1, zig-11, acy-4, npr-28, lec-3, tyra-3, ogdh-1, azin-1, lim-9, pkc-1, ncr-1, Y53F4B.12, nanp-1, ZC581.9, tps-1, tag-180, lfi-1, twk-2, kcnl-1,
gnrr-4, unc-13, unc-9, rskn-2, mma-1, F59E12.6, unc-79, gar-2, kin-2, nrx-1, pdfr-1, plc-1, unc-2, gbb-1, ceh-18, B0546.3, hum-2, pitr-1, F59E12.16, egl-36, akap-1, F46F11.1, klu-1, fln-1, trk-1

Gene set: mRNA transport (GO:0051028)
